Organism: Homo sapiens
Source: ChEA3 tissue library, upper GI
Content: genes co-expressed with the factor in samples of this tissue

Co-expressed genes (300):
CYP2C9, CXADR, RP11-486M3.3, RP11-83M16.3, HMGB1P20, DNPEP, YIPF7, TLK1, RPL21P108, RPS26P47, MST1L, NAGS, RP11-301M17.1, RPS26P3, SLC29A2, ATP6V0E2, ANXA10, PIP5K1B, SLC68A2P, ZDHHC5, NCR1, TUT1, MTCO2P19, RP11-211A18.2, CTSH,
CKMT2, ACOT8, NAA16, RP11-390K5.1, GATA6, CDC50B, ARHGAP17, SVIP, ZFPM1, CCDC183, CYP2S1, HID1, YDJC, ZNF648, TEX35, RP11-162A23.5, DYNLT2, SLC38A4, CLDN18, CDRT4, ALKBH8, ENOSF1, CNKSR1, MASTL, FTH1P20,
NOXO1, B3GNT3, VSIG2, LRRC9, PREP, EDEM3, TSPAN8, ARHGAP42P4, MUC6, HOOK2, SLC38A11, MST1P2, SLC39A9, CYSTM1, WASF2, RP11-157F20.1, LSR, MYO5C, RNF135, RPL18AP3, CYP4V2, RPL21P135, PPARG, ZNF321P, TJP2,
FOXP4, SPDEF, CDC14A, SULT1C2, ATP6V1G1P7, BTLA, SMG9, LRATD2, CDK4P1, CGB1, SH3TC1, BLNK, SLC35D1, CRKL, RP11-26H16.1, SLC38A10, INO80D, EIF3EP2, UNC5CL, C1D, FHDC1, AFG2A, MTND1P22, H3-5, SOS1,
TLCD4, AC016712.2, TMEM74B, SLC44A2, ACAD8, SMARCC2, RP11-448G4.2, AGR2, CARNS1, MESD, ACY1, SLC9A2, CCNF, TOLLIP, CA8, LRIG1, LYZ, CBLC, TUBD1, ARFGEF3, RP11-460G11.2, PNMA3, FTH1P7, RASSF6, ATP4A,
RP11-360O19.5, ARMCX7P, TFF2, CBARP, RP11-472I20.5, IL12B, SMARCD1, PPM1H, CASP6, DNAJB7, TIGD2, IRGM, PHF5A, PAK2, AC104451.2, BCAT2, TMEM41B, ADH1C, CTSE, CMTR1, PAICS, SEL1L3, VILL, SLC19A2, PRRC2A,
CBLIF, BRAT1, ZNF433, MUC5AC, ERBB3, ATP4B, ING2, PHYKPL, OSBPL9, GPRC5C, RASGRF1, SLC2A8, CTA-963H5.5, PRKCA, PDCD4, FN3K, NAA25, RP11-309L24.4, COPS7A, MYRF, CLU, TIMCC, RPS6, LASP1, VSIG1,
SDHAP2, HADH, AC074141.3, STARD10, STAT6, RP11-296A18.5, HMGCS2, MISO1, ELAPOR1, ARHGEF28, PRKD3, SLC12A2, CDK5RAP2, ZNF692, XBP1, CCKBR, TMEM123, GATA5, CDC42EP1, ACADVL, ZNF90, RP11-632C17__A.1, CANX, SIDT2, ZNF607,
MECOM, STX5, HDAC1, EXOC3, IHH, SMIM24, PFKL, LENG8, RIN3, AC234582.1, TEDDM1, PIK3CB, TAF4B, PIK3C2G, STK36, RP5-994D16.12, ZC3H3, UIMC1, GATA4, HIP1R, YY1AP1, FGF9, FAM193A, TSGA13, F2RL1,
TRIM50, THOC1, GGT7, SPIN1, PMCHL2, EPCAM, RP11-734E19.1, ALDH18A1, UQCRC1, ANAPC2, UTP25, NUP62, TFF1, TRIM2, C1orf210, AGAP6, SLC4A4, CCDC66, RP1-228H13.1, PI4KA, ST20-MTHFS, GMDS, PRR15L, THAP12P9, TMEM69,
H2AC19, CNIH4, AC145141.1, LYSET, TMPRSS2, RP11-744K17.8, TMED7, MUC1, GNL1, COBLL1, SPINK1, RPS16P9, SLC60A1, NFAT5, TMEM63A, RNPC3, RUSF1, PRDM16, NPIPB5, FOXA3, ZNF655, ABCD3, PSCA, PDE3B, ESRRG,
C16orf89, ERAP1, U2AF2, CTSA, MTCO1P22, ELF3, RP11-48O20.5, FUT9, TPD52, GBA1LP, HACL2, CLCN2, PGC, MTRNR2L5, TSPAN13, CISD3, AC234582.2, ARMCX6, QKI, RETSAT, VPS37C, ARHGEF11, RALGAPA2, PGA3, SEC16A

Transcription factor: FOXQ1 (forkhead box Q1)
